Organism: Homo sapiens
Source: Enrichr library Jensen TISSUES (part 2 of 2)
Set type: genes or proteins expressed in a tissue or cell type
Resource: http://tissues.jensenlab.org/

Genes, continued:
RAB3GAP1, VPS26B, RGS18, MAGI2, CRIP1, DUOX2, SEC24C, LRRK2, TMEM54, YIPF6, PYCR1, BRI3, TPMT, JCAD, DOCK11, CYGB, LHPP, TXNL4A, XPO1, ACAA2, HDHD5, RPS19BP1, SNCB, CCND3, REXO2,
PCDH12, KAT6A, VAMP4, EFHD1, TMEM150A, ARPP19, C1orf87, MLF2, TCF4, AVPI1, DCTN1, HDAC2, PPP4R3A, ERF, TMEM165, RMND5A, EEF1D, CERCAM, CST3, KDELR2, ZBTB18, CPT1B, DDX54, IFT80, PPP3CB,
TRIM8, DHX16, BNIP3, HPCAL4, MAP2K2, ELOC, HELQ, IMP4, ABR, SPARCL1, SLC8A2, BCAN, SEC14L5, ADAMTS3, GALNT2, KIAA0513, RBM38, FAHD2B, MRAS, HSPBP1, TAF15, RACK1, AKIRIN2, PSIP1, PTPN18,
ZNF595, AMPH, ITGA5, WASF1, AZI2, SATL1, NME7, RPN2, CCDC85A, MTSS2, MXI1, ZIC2, ATP5F1E, EZH1, DXO, LMBR1L, LEMD2, TMTC1, BLOC1S6, CIAO2B, MORF4L1, NAALADL2, RERG, NUP50, NDUFB4,
SLC8B1, SLCO4C1, STARD3NL, RABEPK, SPATA18, ANKRD16, NPTX2, PSMA6, CCDC28A, LUC7L3, PFDN2, TOMM40, HAPLN2, MPST, RAB15, SPG11, CEBPB, LRP4, HERC2, CNIH1, FAM131A, CORO7-PAM16, BOK, KCNJ4, AAK1,
AKAP8L, ATP6V0E1, DOCK1, RPL18A, FAM53C, PDCL2, PSMD3, ADSL, ABCA13, KTN1, SRRD, FOXJ2, KLF2, UBE2D2, BCAT2, MTURN, LAMP5, CAPZB, BCAS1, ZNF384, SEC62, PDGFC, MYH14, JADE1, MUM1,
TMEM63A, WTAP, TFAP4, FMNL2, LIN54, INPP1, ATP5F1A, EMC3, RARRES2, PLCD1, SEC61B, RPS4Y1, TBC1D14, PRSS23, DENR, CHN2, PSMD2, HLA-DMB, OGA, TOMM34, SLC50A1, SPARC, AASDHPPT, ERH, ENOPH1,
TMSB4Y, GLO1, PRKCQ, ATP6V1G1, WASF3, FNTA, FMOD, POLR2L, ADCY5, NMRK1, RPLP0, MXRA7, CLNK, PNPLA6, CYRIB, MFSD2A, NDUFS8, BLTP1, SCNN1A, SRSF5, TMEM68, DYNC1LI2, CCT4, PELP1, LSP1,
NRK, FNBP1, YY1AP1, MISO1, IK, SPAG8, TMEM151B, SDHC, ADAMTSL4, RB1CC1, CENPH, SLC6A17, ABCB9, CX3CL1, DHRS3, LRRC8D, SULT4A1, RGS7, BHLHE41, TCEAL3, LSG1, JPT1, ZRANB2, MAP1B, TRIM63,
ADIPOR1, RPS13, EGR4, VWA1, XRCC6, MAEA, SERP1, NDUFAB1, DNAJA3, CDKN1B, ARSK, SLC29A3, SCD, RTCB, PLEKHO2, DYDC2, RDH11, PNMA1, C8orf33, SP8, ATOSB, POGK, NPHP3, ITM2C, YME1L1,
MRPL48, MRPS25, CEACAM19, MAP7, MICU2, NIPSNAP2, HAGHL, TYROBP, GOLPH3, LIN28B, CAPNS1, FAM3C, KHDRBS3, CDC50A, ETS2, EIF4EBP1, ELP3, PIWIL4, LSAMP, NDRG2, FAM216A, TAOK3, CALU, INPP5A, NBR1,
DECR1, GPC5, PPP1R16B, TUBA1A, REPIN1, HERC4, RANBP9, ARID5B, ASRGL1, FRG1, RPL11, RGL1, SLC7A8, NOL6, ERAL1, DGKZ, GLRB, MEA1, OCIAD1, PDHA1, SLC25A44, DNAJB12, SLC39A13, IFI35, NSA2,
TMEM115, PARP1, APOL1, IGBP1, STK40, ZNF791, RTL6, MKNK2, PTP4A1, EAF1, ZFP36L2, CBX6, SLC22A17, GRTP1, ARTN, RETREG2, FSTL5, DDX1, RABGAP1, DCTN2, MED15, MAP1A, UBE2E1, S100A1, ZDHHC17,
DDX46, POMP, HCFC1R1, PIK3C2B, RPL6, PSMC5, DDHD2, VAMP3, EIF2AK2, CTSA, SERF1A, MEGF9, SELENOK, UBE3D, SNRPB2, RPL24, KIF23, UBL5, EIF4A3, PICALM, NPRL2, AZIN1, DNAAF5, AFTPH, UBL7,
ZDHHC7, RHOA, MRPL28, DKC1, TESPA1, CEP128, CAMKV, AP3B1, TMSB4X, RPS6, VCP, PNPT1, VAPB, GLS, NME1-NME2, VCY1B, CD2BP2, PSAP, TUBG2, DSEL, PRMT9, RPL9, CFDP1, ATP5IF1, CPE,
GET4, RERE, DPY19L4, LENG1, KCNK1, ZFP57, CDK11A, PA2G4, ISCU, SNRPD2, KDM4B, PPP2R1A, HNRNPUL1, ZGRF1, CHMP5, CAGE1, GGA1, SFXN3, TIMMDC1, PAM, TNS1, PJA1, LIMS1, WNT3A, PFKM,
NUP210L, ATP5PF, YWHAE, PCSK1, MON1A, CEP57L1, GFAP, SEMA4C, UQCR11, GIMAP7, KAT2A, CHGB, GNAS, SNRPB, FMR1, ST13, RCAN2, CERKL, SSR1, LAMA1, PGAP2, SPAG9, CENPS-CORT, PSMA1, EIF1,
CAST, PRDM15, XPO6, CLDN15, WIF1, DECR2, WDR83, NOTCH4, ERGIC1, TMEM183A, SLC1A2, ZMAT2, FOXO3, BANF1, SESN1, MRFAP1L1, KPNB1, ADAM10, MKRN1, ABI1, ZNF189, CLU, FLNA, CHPF, NUDCD1,
DPYSL2, ATXN10, TSPAN3, PMP2, KCNH3, GLRX2, SEC63, AKR1A1, KBTBD11, NKIRAS2, SLC25A36, SPNS1, GANC, NELL2, BRD3, CLDND1, PCDH9, TEPSIN, COG1, TMEM254, PLP2, TPRN, RAP1A, RPL8, ITGAE,
CD9, ARL8B, ZNF76, PTPRA, NDRG1, KIAA0930, MBNL1, MPHOSPH10, KHDRBS2, PHF20, AKIRIN1, PPP6R1, DARS1, ARF3, LHFPL2, RAB4BP, ENTPD4, CFAP300, SCGB1C1, TMED10, COX19, HAGH, PIN1, LRRN3, BAHD1,
TMEM9B, UNC13C, TACC1, LIMS4, ABITRAM, NBL1, CDK2AP1, PIP, ESCO2, ANP32E, TENT4A, CACYBP, JADE2, GLOD4, SKP1, UGP2, PTPRD, IL17RE, RHOB, PRADC1, RALBP1, TMA7, PNN, LITAF, FAM153B,
ARMCX3, ADPGK, NYAP2, NDUFB1, CLK3, ASPH, EML4, PI4KB, CUTA, GALNT17, PRKCB, CSF1, ENTPD3, ZNF83, ITIH5, AGPAT5, CCDC83, C15orf61, RPL27A, CAMK2N1, PP2D1, PLEK2, SACM1L, MRPL3, DCLK1,
SNUPN, POLR2J, PTCHD3, TMEM59, ACSL1, LIPJ, FOXO1, CSPP1, SLC1A5, ATG4D, ARHGEF12, SSR2, COG8, CSGALNACT1, NFYB, CUL1, PFN2, PHACTR1, CISD1, HEXB, MBTPS1, SPMIP5, CDK5RAP3, SAMD14, DDX18,
RPL34, CALR, NCSTN, CDK10, SLC40A1, ATP6AP1, FBXO34, ATRN, GON7, ARHGAP22, RPL23, MYO7B, IRGQ, ANK2, DPF1, C11ORF48, BEND5, ZNF594, ARFGEF3, C19orf53, ACTA2, FTSJ1, NAP1L3, TXN2, MTSS1,
CFAP45, HRAS, RAB9A, CARNS1, FURIN, AP2S1, GNPDA1, CLCN3, CLK2, ARFGEF2, DYNC1I1, WDR6, SMIM29, COPS9, TIMP3, JAG2, SYNJ2, GET1, DSTN, GOLGA7, ANLN, GAPVD1, CA2, SLC17A8, DDX3X,
BNIP2, BSDC1, CCDC47, FXR2, BAALC, PNKD, MLEC, PAM16, G3BP2, SOD2, NPTX1, HDAC3, SAP18, PRICKLE2, ZNF230, BEX4, CALCOCO1, KDM2A, CSN2, PRDX1, TTLL7, CDK5, NECAB3, KCNC1, IKZF1,
TUBB4A, RBBP8NL, GNAQ, FHIT, TSN, ANKRD42, TRAPPC2L, EIF3E, B4GALT4, GLP1R, EPS15, DDX17, NGRN, RPS9, MARCKS, PRXL2B, CUBN, YEATS2, TLK2, SRGN, DCAF6, ZNF365, E7EQL1, SERPINB6, NCOR1,
GLUD2, BEX1, MRPS18A, COL24A1, UFD1, ANAPC11, SEC61G, PLEKHG5, ARMC5, HEATR5A, SST, IFNGR2, ERBIN, RPL15, PRCC, NEK7, CTNNA3, NAP1L4, S100B, PER2, COX7A2, GNPTAB, HNRNPU, INA, MAPK9,
OR5T3, SBF2, STMN1, NR2F1, ZMPSTE24, RCC1L, NARS1, TRIM28, ALDH6A1, MFGE8, DCAF4L1, KLHL9, ATP1A1-AS1, QDPR, ALCAM, MAP6D1, SLC44A3, KAT8, PTBP2, TJP2, CKMT1B, ARMC1, RETREG1, RTN4, MCL1,
COPS8, SYNE1, PDCD4, EIF3L, TET3, HDGFL3, SLC25A22, ARHGAP17, ALDH3A2, HSPA13, ERC2, KRAS, OCSTAMP, ITGAL, GRB10, PGAP4, SERHL2, HSD17B4, SETD3, EBAG9, UBP1, CXADR, ZRANB1, ANK3, OMG,
TTN, PLOD3, KCNG4, CDC42EP1, PGM2, STEAP3, NUDT12, PKP4, CSRNP1, ZNF28, KAT2B, RIMS3, CA11, DGUOK, ALKBH5, SUN2, PPP1CC, STX18, GPBP1L1, GNG3, MAT2A, RXRA, TMEM196, PNRC2, SERTAD1,
CTNNB1, MAPRE1, FTO, CHRNB2, GPAT4, HTRA1, GTSF1L, RAB3A, SPTBN4, HDAC6, SEPTIN2, SLC25A20, RHOC, RAB40B, MLX, FBXL3, MAL, ARFRP1, AKT3, RBMS3, PADI2, VGLL4, DOCK7, PAAF1, ATP6V1A,
TMEM25, SF3B5, TNIK, MAP7D1, EHD3, DIRC1, ATP5MK, TMEM35A, HSPB1, PLEKHB1, PPP6C, ARL6IP5, ATXN2L, COX7C, PSMD8, KCNT2, KCNQ2, FBXL7, PLOD1, NDUFAF3, PDE8A, ZNF706, RPL22, SUPT5H, SHARPIN,
PGRMC1, IQCJ, MMGT1, CD72, ITIH2, HS3ST2, SGIP1, RGS22, ANO8, CALY, NMNAT2, SMARCA2, HSPA2, CD47, DALRD3, FOS, NIFK, SNRPD1, LCLAT1, TNK2, GSTP1, FBXL2, RPS11, CARM1, APOE,
MSN, TMEM123, ENDOD1, ARHGEF2, ARHGEF1, MGST3, TNKS2, MBOAT2, CRYBG3, HNF1B, CCT3, NAA60, SLC17A7, COMP, EHD4, PTGR1, FUS, PTPN13, GABRB1, MROH2B, ADIPOR2, SYNE2, GINM1, SLC2A3, R3HDM2,
UBN1, PKIG, CHURC1-FNTB, CSNK1E, SF3B2, LCN2, DSCR4, PTGES3, PPIL4, SHOC2, PNMA2, YBX1, IRS2, PON2, RAB8A, NAGK, RTN1, GOLM2, LARP1B, CAMLG, GRB7, ZNF385A, UPK3B, VPS4A, NPLOC4,
PPM1H, PEBP1, DHX9, ZNF823, RPLP2, MAP2K4, GPM6B, CHST9, SEMA6A, C1orf56, MAT2B, SNRNP25, SEMA4A, SRM, NCAPD3, COBL, HEG1, BIRC6, ABHD17A, MTRFR, RHBDD3, SEC11C, HACD2, OAT, BEX3,
SF1, SNCA, ACTR1A, EVL, HSPA12B, ELOVL5, SRSF11, REEP3, RABGAP1L, NMB, MAPK6, GEMIN5, SYCN, MYH7B, TRA2B, MUC19, CTDNEP1, MAN2B2, UBE2A, THOC7, USB1, DCTN5, CDKN1A, FOXO4, HGS,
MARK4, PRR14, NDUFB11, ATRX, POLR2B, RSRC2, CYRIA, ZNF300, RAD23B, CHMP2B, RCBTB1, MRPL14, STMN4, CASK, WBP2, NTRK3, KAZN, FANK1, ANAPC5, SMAP2, SCAMP2, SLC43A3, IER5, ASAP3, UQCR10,
LRP8, ACP1, MTREX, SLC25A47, SNX1, STAB2, AZIN2, XRCC5, TIMM9, CD2, SRPK2, RNF167, LARP6, MAPRE2, PRNP, FUBP1, AUP1, CD164, MMS19, FBXW4, PHF24, METTL5, ADAMTS18, RHOT1, OGT,
SGSM2, DENND4B, CCNP, BTBD1, SDR39U1, RRAGA, LASP1, AK7, TPR, CIAPIN1, CD109, CLIP1, CEP15, CDH13, UBE2O, THY1, TNPO1, ZCCHC24, HNRNPH1, WSB2, HNRNPK, FAM229B, UBB, PRPF6, AEBP2,
SMARCD1, SUCO, MATR3, UQCRC2, YTHDC1, RRBP1, SERF1B, IPO5, RPL32, TPD52, PPA1, G6PC3, DCDC2, PIGO, PRDX2, ATP8A1, HTATSF1, BTBD6, PCBP4, ISG15, VDAC2, RAB5C, ARPC3, CAP1, ACAP1,
SHKBP1, CD151, DNAH6, PSMB7, MTHFS, UBE2D3, TBC1D2, TSC1, PIK3CB, H1-10, SERP2, FHL1, HYOU1, PSMB4, CBX2, KIAA0232, IQSEC3, THBS2, IRAK1, SCRN3, PLXNB3, PRICKLE4, ANGEL1, AUTS2, KLHL2,
HSPA1A, ZNF354C, CDK18, KLHL38, QARS, MTCH2, ATP8A2, MACF1, C9orf85, TMBIM6, MOBP, SEMA4D, OTUB1, GOT1, LSM3, CHP1, EIF3I, EPRS1, WWP1, CCDC157, MIMS2, ATP2B4, ACSL3, GET3, FUT7,
MMP19, PALM, GRIA2, PATJ, AGXT2, BCR, KIF13A, FLII, NUCLEOLIN, MYO5B, ANKRD11, MED13, LMO4, ZEB2, SARNP, TM9SF3, SNAPC5, ATP10B, RAB3GAP2, ADAMTSL3, LRRC8B, RNF11, DUSP1, DLD, CLPTM1,
HP1BP3, WARS1, TMEM243, PTS, DTD2, CUL3, GSN, FAM43B, EIF3K, RPS21, TMEM70, PTPRN2, DHFR, SCOC, SMG5, GSTM3, PUM2, CHD1L, PNISR, BIRC2, EIF1B, XDH, ELAVL3, PPP2R5D, BBS2,
TRIM2, MANF, CFAP410, EIF2AK4, PRRX2, MXRA8, YPEL5, NEBL, SLC25A14, SSR4, YWHAB, CDC40, SART1, HNRNPA3, HMGCS1, PLD3, PRDX3, TMEM44, PUF60, NAT10, DLG1, BSPRY, ST14, VPS52, CLEC4F,
GDF11, PPP2CB, ZFC3H1, HSP90B1, AP2M1, CELSR2, NUCB1, SCN1B, HSPA5, RPN1, ENOSF1, ARHGAP35, PPM1A, LAP3, RPL37, CAPZA2, TUSC2, C1orf198, CSNK1A1, B3GLCT, CELF2, SNHG32, FEZ2, TP53I11, UBR3,
DDOST, NEIL1, SNRPC, RANGAP1, ALAS1, GRPEL2, RAB11FIP5, GABRA1, TMPRSS11A, TPPP, FERD3L, DELE1, ZFAND4, BMAL1, RNF44, NOTCH2NLA, P2RY6, MRPL45, ARVCF, TPI1, GPR153, GNB5, RAB23, LIPM, ATG13,
USP22, RASL10A, ETV3, FCGRT, MITF, RAB2A, TMEM163, AFG2A, CETN2, PDHB, USP11, GABBR1, FOXJ3, MAPRE3, C1orf115, TMEM92, DST, CSGALNACT2, TRIM44, GGACT, ZNF181, ASS1, HECA, CENPB, NDUFS4,
ADRM1, SCN3B, APOD, CFAP58, SYT11, IFFO1, TSC22D3, UBA1, IMMT, FUNDC1, S100A13, CEP20, SCAF11, TMEM147, UCHL1, FAT4, TMEM128, BCOR, PAK3, DUT, FBXO9, TMEM222, SLCO6A1, PRDM2, ZDHHC6,
LRRC47, ADCK2, INSIG1, SNX5, OLA1, GTF3C2, CCDC62, UBE3A, PIANP, RUFY1, RIMS2, RAB3IL1, METTL14, RNF7, WDR45, MISP, CYTH2, WDR7, DENND10, NRN1, CHMP3, ZNF669, NOSIP, TRIM37, GOT2,
LMO2, IDNK, PAK4, GGCT, IDH3B, KCNH6, TMEM63B, ZYX, ADRA2C, FAM120A, MRPS10, POGZ, SOD1, MON2, CNPY3, SREK1, ZNF565, MAG, SRSF4, LYPLA1, NECAP1, CLASRP, PSD3, MRPS33, PPP1R1A,
RNH1, INO80D, ENO2, MYBL2, SLC49A4, RPL4, ATG9A, CNTNAP1, PTTG1IP, SLC37A3, NSRP1, CRTAC1, SUMF2, ADORA1, PLLP, FAM222B, PITPNM1, GYG1, EIF5, PHPT1, EXOSC7, NDST1, RPL17-C18orf32, NAP1L1, DNMT1,
KANSL1L, THRA, SNRPA, FLRT2, SYF2, MYL12B, BCL2L2, ADO, SEPTIN4, VDAC1, SCN1A, ZNF32, NUDT11, C2orf69, SEC16B, MRTFB, GCC2, WDR17, TSPAN7, MYO18A, FAM153A, MT4, SS18L2, KIAA0319L, SIRT2,
BMP6, NDUFA12, PITPNA, HDLBP, TF, PRDX5, RAB13, ARSG, TSNAX, MRPS5, TBL1XR1, SPATA16, ATMIN, MAN1A2, SLC44A1, FBXO16, ZIM3, DENND5A, FAM168A, ITPR1, GRAMD2A, STAT5B, SUGT1, COMMD2, BAZ2B,
SLC31A2, FLYWCH2, CPN2, VOPP1, SELENOT, RAC1, IPCEF1, CCKBR, CNTRL, ABRACL, H2BC21, ATP6V1B2, ITGB1, PSMF1, GBP4, APP, MAP1LC3B, ADAR, RGS3, DHRS1, ARFGAP3, TSPOAP1, OXA1L, PRUNE2, GIT1,
CFAP298, SECISBP2L, DNAJC7, IGSF5, PSMB2, NDUFS3, FKBP3, PKM, KHSRP, RAB6B, PLEKHH2, DNAJC25, PELI1, WNK4, TARS3, CALM2, MNMIP1, NECTIN2, SLC26A9, EIF4G2, SPP1, ATOX1, MYL6B, REM1, KIF1B,
CSF1R, HNRNPH3, ATP5MF, SRI, PPP1R13B, MIPOL1, SPOCK2, SEH1L, LMTK1, FAM8A1, KIF21B, MCM7, TXNIP, SLC12A5, ATP5MC2, SLC6A1, PEG10, PPIG, PPP2R5A, NAA50, FBXL14, CCDC117, WDR82, CSDE1, HDAC7,
ANKRD2, CNP, ELAVL4, TIMM13, BABAM1, SSB, SNX25, TSGA10, BNIP3L, ADAMTS15, NPTXR, FUT8, DAPK1, WASHC2A, ITGAV, PPCS, SOX10, RIN1, UGGT2, MTCH1, TFRC, AMN, ATXN7L3, HSPB8, KIF3B,
PRELID1, SORBS1, MRPS26, NFKBIA, CNRIP1, ARPIN, MYRF, TET2, GUCY1B1, BCLAF1, U2AF1, AC115618, NAA20, PNPO, HNRNPA0, ADGRL1, UQCRB, TMEM53, CACNA1A, MOCS2, ERBB3, CNBP, OPALIN, SNAP25, ATP5MJ,
PRKCSH, TALDO1, SMTNL2, ABCE1, PNMA8A, PRTFDC1, ERAP1, CLIP3, SERGEF, NXPE1, BAG6, NFE2L2, MPHOSPH6, WNK1, ZMIZ1, SPRYD3, AEBP1, PEA15, SEMA4B, HK1, ACTR1B, RALGDS, CENPBD1P, ZNF563, CRTC3,
LARP7, DRG1, TUFM, ARHGEF9, PLEKHB2, EPHA4, TASOR, NINL, WASF2, TMEM160, PPP4R1, FNBP1L, NDUFA2, PABPC4, STIP1, VGF, LDOC1, CCDC18, EPB41L2, MYO1D, CETN3, ACAT1, ZNF419, PEF1, MEIS2,
ECE1, AK2, MCTP1, CHORDC1, MARF1, LPL, PITHD1, SLC38A10, RANBP6, NIPSNAP1, PEG3, SYN1, PHF1, ADGRL3, RPS16, NRBP2, ENO1, KIF13B, CCM2, CIC, SLF1, LMNTD1, PIGT, PRDM11, LMBRD1,
PLEKHM2, TAOK1, COL4A5, ZNF546, DCLK3, FAIM2, KIFBP, RASSF2, ACSL5, PSME1, PLA2G2C, ABCA8, RETSAT, WDR83OS, CEND1, PIGP, ZNF813, FARSB, SEPTIN11, BLCAP, SV2B, MAN2A1, COPS3, GLI3, COPS6,
FUT9, DENND2B, ASB8, MYO10, FOXA3, ATP2A2, FAM81B, CLASP1, CCDC8, ADCY1, YY1, WIPF1, SPATA31G1, UBC, SYT4, EXOC7, ADNP, C1orf216, FBXW7, GTF2F1, PLS3, SREBF2, NCALD, IGSF9, BBC3,
HIF1A, UBE2L6, LY6H, COPE, CWC22, PRRG1, LONP1, ZNF629, FAU, MTPN, ANO3, MIEN1, FXYD1, DDX47, PARP10, MPPED1, C1orf35, FSCB, KDM3B, COPB2, IFI16, ASIC1, RIPOR3, MIB1, LIMCH1,
DRG2, PSMB3, UBA52, COL5A3, AP2A1, STXBP1, ZBTB44, AMOTL2, SPOP, PGBD5, SPATA9, GNB1, EFHD2, SPTBN2, ARL5A, ZNF607, CDK17, PCF11, SDF4, UGT8, TMEM14A, ABHD14B, RPS28, MARCHF6, MSL1,
RPL36AL, TANK, RAD52, WDR55, CNPY4, KDM4A, FKBP8, STX19, CNDP2, TEX2, PBXIP1, PIP4K2C, METTL15, MICU1, VAT1L, ENSA, CALM3, LYSMD4, ZFR, EVA1A, FKBP4, DYNC1I2, TTBK1, TMEM50B, HUWE1,
MED10, BCL11A, LEMD3, TIAM1, HNRNPC, TFE3, PRRC2B, RPL19, ANKRD46, CABIN1, PSMA4, ABTB1, GNAI2, TNFRSF12A, RIDA, PISD, DERL2, WDR47, NEUROD6, SNX19, MRPL11, GDI1, PRKAR1A, ZMYM4, TXNDC17,
NOP2, SOBP, NR1D2, CREBL2, SLC39A11, APEH, SCAF1, TTYH1, ZNF212, MAP10, FA2H, LDB2, DYNLT2, EIF4B, SCPEP1, MRPL23, TAP1, ARHGAP18, LRRFIP1, GABARAPL3, ROCK1, ESYT2, AGR3, ARHGEF25, BRD4,
PCDHGC4, ASAH1, RFTN2, CIZ1, PLA2G4C, LRRC7, DAD1, SIPA1L2, TSPYL1, KCMF1, HMGA1, PDE2A, ANKHD1, BAZ1B, RPS15A, UBAP1, SYBU, TRIP12, DPY30, UBE4A, KARS1, CPTP, COX7A1, KLHDC3, LAMTOR5,
SACK1B, SYT13, GPR37, NDUFB3, NCOA7, CCT2, TBKBP1, NOB1, ANKRD10, STX1A, RASA1, SDC4, FAM111B, CYFIP1, FSTL1, ATP11B, BMP1, RPL10, ATPAF1, ZNF641, TCEAL1, CSNK1D, MRPL24, SCG2, CCT8,
RCAN1, FABP7, SLC22A9, ESRRA, SPHAR, RETREG3, RXRB, GABBR2, COMMD8, CCK, ARHGEF17, TIGD5, PITPNB, ATP1A3, MYC, YIPF2, RCHY1, CAB39, GOLGA3, SNPH, KGD4, MAST3, TCEANC2, DYRK1A, MIDN,
DRC2, UQCRH, NOL4L, JSRP1, MYL10, NUF2, ARL13A, FAM219A, SLAMF7, NXF1, EEIG1, MGAT1, TMEM263, CLDN5, H2AX, PLPPR4, GKAP1, ABHD18, EIF3F, RSRP1, TLN2, PDCL3, TK1, ARMCX2, FAM156A,
NPM1, CDC42, ITM2B, HPF1, DMGDH, TSSK3, LAMP1, DTX4, STK26, R3HDM4, ETFB, MRPL52, CBX3, C11orf68, MCCC1, PCMT1, UBE2G1, RSPH4A, GH2, NAT16, WSB1, BUB3, PPIB, CKB, AS3MT,
OAZ2, SON, HNRNPD, KMT2E, MICAL2, PAIP2B, FLOT2, MPV17, CTNNA2, PAXBP1, INSR, LMNA, SPRED1, MYO9A, NIT1, CARMIL3, UBE2E2, UBE2C, H2AZ1, SMARCE1, FBXO41, UNC13A, DMKN, PEX5, LOC101060037,
VPS72, HMBOX1, CHID1, SLC1A3, EIF3B, TRIP6, AIP, EPAS1, RPL14, DIP2C, BTBD10, ROMO1, NDRG3, PRPF19, KLHDC2, AIG1, DOCK4, HSD17B12, UBXN4, HSPA9, FRA10AC1, XPO7, MOG, CCNG1, SLC38A11,
H1-0, LRP10, LBX2, VSNL1, SH3RF2, NOLC1, RAD21, SEPTIN5, UBQLN2, UBE2N, MCCD1, IQGAP3, MOAP1, SH3BGRL3, CBR1, ZFP36, TIGD4, ENPP2, AHSA1, ARF1, MAGED2, C6orf62, NOVA1, HOPX, HLA-DRA,
SEPTIN9, PRDX6, MRPL50, EIF4A1, FAM107A, PLP1, SAFB2, EIF2S2, GNPTG, PPM1B, TCEAL4, HINT1, TBC1D9, LIME1, JMJD1C, CSNK1G2, MRPS35, CSMD3, ZFAND3, DYNLT3, CIRBP, PTPN7, PTK2, PGRMC2, KLHL23,
SNRNP48, H2AC21, NLRP1, CHPF2, SNU13, STAG2, EXOC3L2, DHX36, TGOLN2, ADD3, RUSC1, COPS5, CKAP4, RAP2A, MEAF6, CTSL, ABI3BP, DUS2, RRP1, POLG, PTP4A2, AMZ2, MAP2K1, AGAP3, LSM12,
SFSWAP, CREB3L2, ATP6V1F, RPS17, CRBN, PRKAR1B, ZBTB22, RNF4, MBOAT7, EPB41L1, ZBED10P, NME4, POM121, DOCK3, VCL, DRAP1, PJVK, ESPN, ATP6V0C, CCNY, HIPK2, DDX49, FGF1, ZDHHC8, PRCP,
ANXA5, CD99L2, SCAMP5, MAX, F8A1, RGCC, CADM1, BTAF1, KDM5C, MYO18B, ASMTL, CALB1, MYO9B, COX5A, OTUD6B, RPH3A, FNBP4, TIRAP, SIRPA, RBM39, NDUFA9, ENY2, LIMS2, CS, MND1,
POLR2F, LRRTM2, C5orf24, SPCS2, COX11, GLRX, PLCB1, PYGO1, NFIC, RAP1GDS1, CLCN7, NDUFS1, PYM1, NCAN, PHB1, LMO3, PRMT5, NOL9, ZSCAN22, PPIH, SELENOF, COA4, RUVBL1, TUBG1, SLC6A8,
MSRB2, MRPS18B, NAT9, SET, RSPH10B, CAMSAP2, AK5, DDR1, METTL3, ATP2B1, KEAP1, GNG5, HNRNPA2B1, CARMIL2, IQSEC1, DBP, TRIM7, UNC80, DHCR7, FGF21, SCN2A, TYW5, TYK2, CSK, IMPA1,
MTIF3, REEP1, HDAC1, DEUP1, SNRPF, BMP7, CNDP1, FSCN1, RPP30, ZNF91, MDH2, PFKP, CHMP4A, GCA, MBL2, GPRASP1, GSTZ1, RPL35, IFNGR1, SV2C, PLD2, C1D, RAB10, ENTREP3, CIAO2A,
COMMD3, MPPE1, SARS1, NSFL1C, RAB6A, ARK2N, SLCO3A1, LRRC8A, ERLEC1, PRR7, PPM1K, RELN, RASEF, LEPROT, UBL3, ITPK1, BECN1, PABPN1, AWAT1, TCTN3, STRA13, NR3C1, MBD3, COX7A2L, RPS24,
QRICH1, USP33, TXNL1, C12orf57, ACTN1, PKHD1L1, DIRAS2, AGO2, ZNF532, ZC3H6, ELOB, CASD1, SUN1, GTF3C1, CYC1, EIF4G1, SDHAF4, ERP29, RSF1, ARHGEF6, EIF5A, AHSA2P, NUDT3, NAGPA, DDX41,
DCAF7, TBC1D22B, CUL5, TMED1, TOP2B, DVL1, A2M, COASY, USO1, PSENEN, PDZD9, KDM3A, VPS51, CREB3L3, PRKAG1, RBM14, RGS4, SLC39A6, FGD1, COG6, ZSCAN29, METAP1, RNASE1, PAPSS1, VDAC3,
PLCD3, ANXA7, GNL1, RNMT, ARNT2, TULP4, SQSTM1, KMT5C, SPIN1, IMP3, GAREM2, EAPP, KCTD7, CYFIP2, SRSF1, RCSD1, ULK4, CSPG5, USP5, ZNF816, TNRC6A, TCEAL9, OFD1, ZNF440, MTUS1,
TIMM8B, TECR, NACC1, COX4I1, WAC, LTBR, PSTK, HSPA8, RMDN3, HERPUD1, NACAD, ARK2C, TRIAP1, OPTN, SATB1, MRPL20, SRRM2, ETFRF1, SANBR

Gene list: Medulla_oblongata
